# HIV Life Cycle

Organism: Homo sapiens
Source: miEAA, miRPathDB Reactome mature

microRNAs (22):
hsa-miR-651-3p, hsa-miR-193b-3p, hsa-miR-15b-5p, hsa-miR-195-5p, hsa-miR-4760-3p, hsa-miR-423-3p, hsa-miR-16-5p, hsa-miR-331-3p, hsa-miR-664a-3p, hsa-miR-6508-5p, hsa-miR-497-5p, hsa-let-7b-5p, hsa-miR-484, hsa-miR-133b, hsa-miR-8067, hsa-miR-31-3p, hsa-miR-652-3p, hsa-miR-181b-5p, hsa-miR-615-3p, hsa-miR-324-3p, hsa-miR-376a-2-5p, hsa-miR-15a-5p
